Organism: Homo sapiens
Source: Human Phenotype Ontology gene annotations

Genes with this phenotype in their diseases (28):
- ALDH7A1 (aldehyde dehydrogenase 7 family member A1): Pyridoxine-dependent-developmental and epileptic encephalopathy (ORPHA:3006, occasional)
- GCDH (glutaryl-CoA dehydrogenase): Glutaryl-CoA dehydrogenase deficiency (ORPHA:25, frequent)
- WARS2 (tryptophanyl tRNA synthetase 2, mitochondrial): WARS2-related combined oxidative phosphorylation defect (ORPHA:572798, occasional)
- MTRR (5-methyltetrahydrofolate-homocysteine methyltransferase reductase): Methylcobalamin deficiency type cblE (ORPHA:2169, occasional)
- ALG2 (ALG2 alpha-1,3/1,6-mannosyltransferase): ALG2-CDG (ORPHA:79326, occasional)
- CUX1 (cut like homeobox 1): global developmental delay with or without impaired intellectual development (OMIM:618330, 1/9)
- RNU2-2 (RNA, U2 small nuclear 2): developmental and epileptic encephalopathy 119 (OMIM:621304, 1/9)
- SNRPN (small nuclear ribonucleoprotein polypeptide N): Prader-Willi syndrome due to translocation (ORPHA:177907, occasional)
- PLPBP (pyridoxal phosphate binding protein): Pyridoxine-dependent-developmental and epileptic encephalopathy (ORPHA:3006, occasional)
- ALG11 (ALG11 alpha-1,2-mannosyltransferase): ALG11-CDG (ORPHA:280071, occasional)
- KIFBP (kinesin family binding protein): Goldberg-Shprintzen syndrome (OMIM:609460, 1/5)
- DST (dystonin): congenital myopathy 29 (OMIM:621510, 1/7)
- PIGW (phosphatidylinositol glycan anchor biosynthesis class W): hyperphosphatasia with intellectual disability syndrome 5 (OMIM:616025, 1/1)
- HOXA13 (homeobox A13): hand-foot-genital syndrome (OMIM:140000, 1/1)
- AIFM1 (apoptosis inducing factor mitochondria associated 1): spondyloepimetaphyseal dysplasia, Bieganski type (OMIM:300232)
- PIGA (phosphatidylinositol glycan anchor biosynthesis class A): multiple congenital anomalies-hypotonia-seizures syndrome 2 (OMIM:300868, 1/1)
- MPDU1 (mannose-P-dolichol utilization defect 1): MPDU1-CDG (ORPHA:79323, occasional)
- DNM1 (dynamin 1): developmental and epileptic encephalopathy, 31B (OMIM:620352, 1/2)
- WAC (WW domain containing adaptor with coiled-coil): Facial dysmorphism-developmental delay-behavioral abnormalities syndrome due to WAC point mutation (ORPHA:466950, occasional)
- GTPBP2 (GTP binding protein 2): Jaberi-Elahi syndrome (OMIM:617988, 1/1)
- ALG9 (ALG9 alpha-1,2-mannosyltransferase): ALG9-CDG (ORPHA:79328, occasional)
- AHCY (adenosylhomocysteinase): S-adenosylhomocysteine hydrolase deficiency (ORPHA:88618, occasional)
- SLC33A1 (solute carrier family 33 member 1): Huppke-Brendel syndrome (OMIM:614482, 5/5)
- GRIN1 (glutamate ionotropic receptor NMDA type subunit 1): Bilateral generalized polymicrogyria (ORPHA:208447, occasional)
- OTUD7A (OTU deubiquitinase 7A): neurodevelopmental disorder with hypotonia and seizures (OMIM:620790, 1/2)
- DTYMK (deoxythymidylate kinase): neurodegeneration, childhood-onset, with progressive microcephaly (OMIM:619847, 2/2)
- ATP11A (ATPase phospholipid transporting 11A): leukodystrophy, hypomyelinating, 24 (OMIM:619851, 1/1)
- COX16 (cytochrome c oxidase assembly factor COX16): mitochondrial complex IV deficiency, nuclear type 22 (OMIM:619355, 1/2)

Further genes annotated to more specific terms (25):
- IDH1 (isocitrate dehydrogenase (NADP(+)) 1)
- NMNAT1 (nicotinamide nucleotide adenylyltransferase 1)
- TSEN54 (tRNA splicing endonuclease subunit 54)
- MT-ND5 (mitochondrially encoded NADH dehydrogenase 5)
- TSEN2 (tRNA splicing endonuclease subunit 2)
- MT-TS1 (mitochondrially encoded tRNA serine 1 (UCN))
- MT-TL1 (mitochondrially encoded tRNA leucine 1 (UUA/G))
- MT-TF (mitochondrially encoded tRNA phenylalanine)
- ALG12 (ALG12 alpha-1,6-mannosyltransferase)
- MT-TH (mitochondrially encoded tRNA histidine)
- TSEN34 (tRNA splicing endonuclease subunit 34)
- TSEN15 (tRNA splicing endonuclease subunit 15)
- MT-CO1 (mitochondrially encoded cytochrome c oxidase I)
- MT-TW (mitochondrially encoded tRNA tryptophan)
- MT-ND6 (mitochondrially encoded NADH dehydrogenase 6)
- IFT56 (intraflagellar transport 56)
- MT-TS2 (mitochondrially encoded tRNA serine 2 (AGU/C))
- MT-CO2 (mitochondrially encoded cytochrome c oxidase II)
- NARS1 (asparaginyl-tRNA synthetase 1)
- MT-CO3 (mitochondrially encoded cytochrome c oxidase III)
- MT-TQ (mitochondrially encoded tRNA glutamine)
- CHD3 (chromodomain helicase DNA binding protein 3)
- MT-ND4 (mitochondrially encoded NADH dehydrogenase 4)
- MT-ND1 (mitochondrially encoded NADH dehydrogenase 1)
- SEPSECS (Sep (O-phosphoserine) tRNA:Sec (selenocysteine) tRNA synthase)

Phenotype: Widened subarachnoid space
An increase in size of the anatomic space between the arachnoid membrane and pia mater.
Identifier: HP:0012704
Synonyms: Enlarged subarachnoid space
Parent terms: is a Abnormal subarachnoid space morphology
Child terms with annotated genes: Widened cerebellar subarachnoid space (6); Widened cerebral subarachnoid space (19)
